Disease: infantile cerebellar-retinal degeneration
Species: Homo sapiens
Database: GenCC gene-disease validity submissions
Identifier: MONDO:0013802

Genes (1):
- ACO2 (aconitase 2): strong (autosomal recessive, Labcorp Genetics (formerly Invitae)) PMID:22405087 PMID:25351951; supportive (autosomal recessive, Orphanet) PMID:22405087; definitive (autosomal recessive, G2P) PMID:22405087 PMID:28545339; strong (autosomal recessive, PanelApp Australia) PMID:22405087 PMID:25351951
